Gene list: PMC11557041-medi-103-e40218-s001.pdf-7-ESR1_ESR1
Species: Homo sapiens
Database: Harmonizome dataset Rummagene Transcription Factor Associations 2026
Study: PMC11557041
Set type: transcription factor
Association: gene-transcription factor associations from automated text-mining of biomedical literature
Measurement: association by text-mining

Genes (42):
PRKACA OPRD1 OPRK1 PRKDC AKT2 HTR2A FGFR1 LCK HRH1 ADRB3 ADRB2 DRD4 TACR2 ADORA2B ESRRA PPARG MAPK3 PGR ADORA2A HTR6 CCR5 MAPK14 HRH3 CHRM3 ADRA1D
ADRB1 ADORA1 OPRM1 ADORA3 MC4R TACR1 GRM3 DRD3 PLK1 CXCR2 EDNRA PTK2 DRD2 S1PR2 CHRM2 CNR1 CCR4
